urinary bladder, atony of
Homo sapiens, GenCC gene-disease validity submissions

Identifier: MONDO:0008630

Genes (1):
- CHRNA3 (cholinergic receptor nicotinic alpha 3 subunit): strong (autosomal recessive, Ambry Genetics); strong (autosomal recessive, G2P) PMID:31708116
